thioether S-methyltransferase activity
Mus musculus, Gene Ontology annotations

Catalysis of the reaction: S-adenosyl-L-methionine(1+) + dimethyl sulfide = S-adenosyl-L-homocysteine + trimethylsulfonium.

Identifier: GO:0004790
Parent terms: is a S-methyltransferase activity; is a S-adenosylmethionine-dependent methyltransferase activity
Aspect: molecular function
Evidence codes: IBA biological aspect of ancestor; IDA direct assay; IEA electronic annotation

Genes annotated directly (1):
- Inmt (indolethylamine N-methyltransferase): enables, IDA PMID:3350800; IEA; IBA
